Gene set: Myoepithelial carcinoma
Species: Homo sapiens
Database: Enrichr library Rare Diseases GeneRIF ARCHS4 Predictions
Set type: genes associated with a disease
Resource: https://www.ncbi.nlm.nih.gov/gene/about-generif

Genes (200):
TPM4, TFE3, SACK1H, GJB2, TRAF7, TBC1D2, FLNA, IFFO2, PHRF1, MPRIP, PLEKHM2, SEC61A1, SNX33, APLP2, SCAF1, SLC4A2, CAPN1, LASP1, DLST, LAD1, MMP14, PRKCSH, SLC39A7, TRIM29, S100A11,
SEPTIN9, CLTB, PIEZO1, PLCB3, CRTAP, ISY1-RAB43, ITPR3, GJB5, GNB2, MICALL1, SEC16A, CHMP4B, PERP, TMEM63B, EPHB4, LAMP1, CANT1, HDLBP, LMNA, LAMB2, SLC9A1, ACTN4, MYO1E, KDM5C, FLII,
MGAT4B, APH1A, SERINC2, GRN, CD151, SDC4, SUPT6H, ITGA2, TAOK2, TMEM127, EIF4G1, JUP, YKT6, SERPINB5, MGAT1, CLCA2, RPS6KA4, NECTIN2, CENPB, RAB35, SMTN, CYFIP1, TBC1D9B, INPPL1, GNAI2,
RAD23B, CAPN2, ANKRD52, UPF1, TACSTD2, GPR107, INF2, ITPKC, ANAPC2, DSP, EHD2, NUCB1, ABCC1, IRF6, ITGA3, CAPNS1, TJP2, MYO1B, SLC12A4, INTS1, SHC1, RAB5C, PVR, TLN1, PTPA,
CALR, HDGF, ZDHHC5, TPD52L2, NIBAN2, IRAK1, ESYT2, SZRD1, PCNX3, TNFRSF12A, AKT1, DNM2, ERF, NOTCH2, MYH9, WDR1, MOGS, ADGRF4, ADAM9, HNRNPUL1, LAMB3, ACTN1, ITGB5, SFN, BCAR1,
TRIM25, LRP10, U2AF2, PNPLA6, TINAGL1, NACC1, FOSL2, GANAB, NDST1, RARG, SCRIB, MYO1C, ZC3H7B, UBE2Z, NFE2L1, CIC, S100A16, MINK1, LRRC59, GALNT2, SDF4, PKM, TMBIM1, SDC1, SSH3,
CTNNA1, RAB1B, MYOF, CDC42BPB, KLF16, FZD6, CEP170B, PKP3, SPSB1, PLXNB2, KIF1C, NHSL3, ITGB1, ADAM15, FAM120A, PXN, GRINA, LAMC1, RXRA, NOP9, BCL9L, CNOT12, NCOR2, SBNO2, GJB3,
CLPTM1, CAST, FLNB, GIPC1, SMG5, AKT1S1, MAPKAPK2, FURIN, OSMR, COL17A1, GPR87, BLTP2, CTNND1, SEMA3F, SURF4, ERGIC1, CHPF2, DSC3, RRBP1, PPARD, NECTIN1, KCTD11, MAP3K6, SMARCD2, P4HB
